Organism: Mus musculus
Source: Alliance of Genome Resources disease annotations
Evidence codes: IEA electronic annotation

Associated genes (1):
- Mapkbp1 (mitogen-activated protein kinase binding protein 1): implicated via orthology, IEA based on MAPKBP1 (Hsa)

Disease: nephronophthisis 20
A nephronophthisis that has material basis in homozygous or compound heterozygous mutation in the MAPKBP1 gene on chromosome 15q15.
Identifier: DOID:0111127
Synonyms: MAPKBP1-RELATED CONDITION; NPHP20
Parent terms: is a nephronophthisis
